# GABA aminotransferase deficiency

Organism: Homo sapiens
Source: DISEASES (Jensen lab), knowledge channel; confidence from 1 to 5

A gamma-amino butyric acid metabolism disorder that is characterized by a defect in the gene coding for gamma-aminobutyrate transaminase, which is responsible for catabolism of gamma-aminobutyric acid (GABA), an important, mostly inhibitory neurotransmitter in the central nervous system, into succinic semialdehyde.

Genes annotated directly (1):
- ABAT (4-aminobutyrate aminotransferase): confidence 5, MedlinePlus

Identifier: DOID:0060174
Synonyms: 4 alpha aminobutyrate transaminase deficiency; GABA-transaminase deficiency; Gamma aminobutyrate transaminase deficiency; gamma aminobutyric acid transaminase deficiency; gamma-amino butyric acid transaminase deficiency
Parent terms: is a gamma-amino butyric acid metabolism disorder; is a amino acid metabolic disorder
